Organism: Rattus norvegicus
Source: PathWhiz, Enrichment Map gene sets
Note: members projected from human orthologs

Genes (26):
- Abat (4-aminobutyrate aminotransferase)
- Acaa2 (acetyl-CoA acyltransferase 2)
- Acadm (acyl-CoA dehydrogenase medium chain)
- Acads (acyl-CoA dehydrogenase short chain)
- Acadsb (acyl-CoA dehydrogenase, short/branched chain)
- Acat1 (acetyl-CoA acetyltransferase 1)
- Aldh2 (aldehyde dehydrogenase 2 family member)
- Aldh6a1 (aldehyde dehydrogenase 6 family, member A1)
- Aox1 (aldehyde oxidase 1)
- Auh (AU RNA binding methylglutaconyl-CoA hydratase)
- Bcat1 (branched chain amino acid transaminase 1)
- Bckdha (branched chain keto acid dehydrogenase E1 subunit alpha)
- Bckdhb (branched chain keto acid dehydrogenase E1 subunit beta)
- Dbt (dihydrolipoamide branched chain transacylase E2)
- Dld (dihydrolipoamide dehydrogenase)
- Echs1 (enoyl-CoA hydratase, short chain 1)
- Hibadh (3-hydroxyisobutyrate dehydrogenase)
- Hibch (3-hydroxyisobutyryl-CoA hydrolase)
- Hmgcl (3-hydroxy-3-methylglutaryl-CoA lyase)
- Hmgcs2 (3-hydroxy-3-methylglutaryl-CoA synthase 2)
- Hsd17b10 (hydroxysteroid (17-beta) dehydrogenase 10)
- Ivd (isovaleryl-CoA dehydrogenase)
- Mccc1 (methylcrotonyl-CoA carboxylase subunit 1)
- Mccc2 (methylcrotonyl-CoA carboxylase subunit 2)
- Oxct1 (3-oxoacid CoA transferase 1)
- Pccb (propionyl-CoA carboxylase subunit beta)

Pathway: Propionic Acidemia
Identifier: PW000062
